Gene set: Psychotropic Drugs
Species: Homo sapiens
Database: Enrichr library PhenGenI Association 2021
Set type: genes mapped to variants associated with a trait
Resource: https://www.ncbi.nlm.nih.gov/gap/phegeni

Genes (18):
- BTF3P11 (basic transcription factor 3 pseudogene 11)
- CAPZA3 (capping actin protein of muscle Z-line subunit alpha 3)
- DOCK4 (dedicator of cytokinesis 4)
- HGF (hepatocyte growth factor)
- KCTD12 (potassium channel tetramerization domain containing 12)
- LINC01592 (long independently transcribed non-coding RNA 1592)
- LINGO2 (leucine rich repeat and Ig domain containing 2)
- MTERF4 (mitochondrial transcription termination factor 4)
- MTND1P6 (MT-ND1 pseudogene 6)
- NRG1-IT3 (NRG1 intronic transcript 3)
- RBMS3-AS2 (RBMS3 antisense RNA 2)
- RFESD (Rieske Fe-S domain containing)
- RNY4P16 (RNY4 pseudogene 16)
- RPL7P6 (ribosomal protein L7 pseudogene 6)
- SEMA3C (semaphorin 3C)
- SNED1 (sushi, nidogen and EGF like domains 1)
- TGFBR2 (transforming growth factor beta receptor 2)
- TOMM20 (translocase of outer mitochondrial membrane 20)
